GAD Gene-Disease Associations
Organism: Homo sapiens
Source: Harmonizome
Gene-disease associations curated from genetic association studies

F2, F5 (apoplexy; brain ischemia; intracranial embolism and thrombosis; sinus thrombosis, intracranial; stroke; disease cluster belonging to disease group cardiovascular (Genetic Association Database))
ALDH2 (carcinoma, squamous cell; esophageal neoplasms; flushing; oesophageal neoplasm; oropharyngeal neoplasms; squamous cell carcinoma; tumor of oropharynx; disease cluster belonging to disease group cancer (Genetic Association Database))
IL10, LTA, TNF (coronary restenosis; coronary stenosis; myocardial infarction; disease cluster belonging to disease group cardiovascular (Genetic Association Database))
CHCHD2P9, TLE4 (asthma (childhood onset); disease cluster belonging to disease group immune (Genetic Association Database))
JAK2 (myeloproliferative disorders; polycythemia; polycythemia vera; thrombocythemia, essential; thrombocytosis; disease cluster belonging to disease group unknown (Genetic Association Database))
APOA5 (cholesterol; triglycerides; lipoproteins; disease cluster belonging to disease group metabolic (Genetic Association Database))
MTHFR (congenital cardiac malformations; disease cluster belonging to disease group cardiovascular (Genetic Association Database))
MTHFR (colorectal neoplasms; dna damage; disease cluster belonging to disease group cancer (Genetic Association Database))
ARMS2, C2, C3, CFB, CFH (diseases in twins; macular degeneration; retinal drusen; disease cluster belonging to disease group vision (Genetic Association Database))
MBL2 (bacterial infections; recurrence; respiratory tract infections; tuberculosis; disease cluster belonging to disease group infection (Genetic Association Database))
HFE, HLA-A, HLA-B (common variable immunodeficiency; hemochromatosis; igg deficiency; infection; disease cluster belonging to disease group immune (Genetic Association Database))
HLA-DQA1, HLA-DQB1 (autoimmune diseases; celiac disease; liver failure; disease cluster belonging to disease group immune (Genetic Association Database))
MIF (atherosclerosis; cardiovascular diseases; coronary disease; disease models, animal; disease cluster belonging to disease group cardiovascular (Genetic Association Database))
HMOX1 (coronary disease; diabetic angiopathies; hypertension; disease cluster belonging to disease group cardiovascular (Genetic Association Database))
MTHFR (hyperhomocysteinemia; vascular diseases; vitamin b 12 deficiency; disease cluster belonging to disease group metabolic (Genetic Association Database))
ABCB1 (loperamide disposition and central nervous system effects.; disease cluster belonging to disease group pharmacogenomic (Genetic Association Database))
PSEN1 (alzheimer's disease; abeta load in brain; disease cluster belonging to disease group neurological (Genetic Association Database))
RARA (hyperopia; myopia; disease cluster belonging to disease group unknown (Genetic Association Database))
MMP1, MMP12, MMP3 (adenocarcinoma; colorectal neoplasms; esophageal neoplasms; lung neoplasms; nasopharyngeal neoplasms; disease cluster belonging to disease group cancer (Genetic Association Database))
FAS (hepatitis c, chronic; necrosis; disease cluster belonging to disease group infection (Genetic Association Database))
IL1A, IL1B, IL1RN (inflammation; migraine disorders; disease cluster belonging to disease group unknown (Genetic Association Database))
ERCC2, ERCC5, XPC, XRCC1 (carcinoma, transitional cell; kidney neoplasms; ureteral neoplasms; disease cluster belonging to disease group cancer (Genetic Association Database))
CASP7, CASP9, CCND1, MDM2, PGR, TP53 (esophageal adenocarcinoma; Esophageal adenocarcinoma (EAC) is a sub-type of esophageal carcinoma (EC; see this term) affecting the glandular cells of the lower esophagus at the junction with the stomach. (Orphanet Rare Disease Ontology, Orphanet_99976))
IFNG, IL10, TGFB1, TNF (clonorchiasis; fibrosis; disease cluster belonging to disease group unknown (Genetic Association Database))
AR (bladder neoplasm; esophageal neoplasms; leiomyoma; lung neoplasms; neoplasm of lung ; oesophageal neoplasm; urinary bladder neoplasms; uterine neoplasms; disease cluster belonging to disease group cancer (Genetic Association Database))
MTHFR (fetal diseases; nondisjunction, genetic; sex chromosome aberrations; trisomy; disease cluster belonging to disease group unknown (Genetic Association Database))
G6PD (favism; glucosephosphate dehydrogenase deficiency; hemolysis; disease cluster belonging to disease group unknown (Genetic Association Database))
HLA-DRB1 (fatigue syndrome, chronic;)
SLCO1B1 (cholesterol synthesis rate; disease cluster belonging to disease group metabolic (Genetic Association Database))
LCT (lactase non-persistence; disease cluster belonging to disease group metabolic (Genetic Association Database))
